# neuropathy

Organism: Homo sapiens
Source: Harmonizome dataset GAD Gene-Disease Associations
Set type: disease
Association: gene-disease associations curated from genetic association studies
Measurement: genetic association by data aggregation from genome-wide association and other genetic association studies

A nervous system disease that is located in the nervous system. (Experimental Factor Ontology, EFO_0004149)

Genes (10):
- CYBA (cytochrome b-245 alpha chain)
- EGR2 (early growth response 2)
- EPHX1 (epoxide hydrolase 1)
- FAS (Fas cell surface death receptor)
- GSTM1 (glutathione S-transferase mu 1)
- GSTT1 (glutathione S-transferase theta 1)
- NOS3 (nitric oxide synthase 3)
- NQO1 (NAD(P)H quinone dehydrogenase 1)
- SOD2 (superoxide dismutase 2)
- TP53 (tumor protein p53)
